Gene list: Leber Congenital Amaurosis
Species: Homo sapiens
Database: Harmonizome dataset CTD Gene-Disease Associations
Description: A retinal disease that is characterized by nystagmus, sluggish or no pupillary responses, and severe vision loss or blindness. (Human Disease Ontology, DOID_14791)
Link: http://ctdbase.org/detail.go?type=disease&acc=MESH:D057130
Set type: disease
Association: gene-disease associations by manual literature curation
Measurement: association by literature curation

Genes (8):
- LRAT (lecithin retinol acyltransferase)
- RPGRIP1 (RPGR interacting protein 1)
- SPATA7 (spermatogenesis associated 7)
- IMPDH1 (inosine monophosphate dehydrogenase 1)
- NMNAT1 (nicotinamide nucleotide adenylyltransferase 1)
- CRX (cone-rod homeobox)
- RPE65 (retinoid isomerohydrolase RPE65)
- CRB1 (crumbs cell polarity complex component 1)
